Organism: Bos taurus
Source: Gene Ontology annotations
Aspect: biological process
Evidence codes: IEA electronic annotation; ISS sequence or structural similarity

Genes annotated directly (4):
- RCE1 (Ras converting CAAX endopeptidase 1): involved in, IEA
- PGGT1B (protein geranylgeranyltransferase type I subunit beta): involved in, IEA
- FNTA (farnesyltransferase, CAAX box, subunit alpha): involved in, IEA
- RAP1GDS1 (Rap1 GTPase-GDP dissociation stimulator 1): involved in, ISS

Further genes annotated to more specific terms (1):
- ZMPSTE24 (zinc metallopeptidase STE24)

GO term: CAAX-box protein maturation
A series of specific posttranslational modifications to the CAAX box region of CAAX box proteins. CAAX box proteins are eukaryotic proteins that contain a CAAX motif where the C is a cysteine, the two A residues are aliphatic amino acids and the X can be one of several amino acids. The CAAX-box proteins undergo three sequential, enzymatic, post-translational modifications essential to their targeting: First, the proteins are prenylated by one of two prenyltransferases called farnesyltransferase and geranylgeranyltransferase-I. Prenylation results in the covalent attachment of either farnesyl or geranylgeranyl isoprenoid groups to the cysteine in the CAAX box motif. Prenylation is followed by proteolytic removal of the last three amino acids of the protein (AAX). Finally, the newly exposed carboxylate group of the isoprenylcysteine is methylated by an ER-associated prenyl-dependent carboxylmethyltransferase.
Identifier: GO:0080120
Parent terms: is a protein maturation
Child terms with annotated genes: CAAX-box protein processing (2)
